# Decreased Pulmonary Respiratory Rate MP:0005574

Organism: Mus musculus
Source: Enrichr library MGI Mammalian Phenotype Level 4 2024
Set type: genes associated with a phenotype
Resource: http://www.informatics.jax.org/

Genes (25):
- Sgcd (sarcoglycan, delta (dystrophin-associated glycoprotein))
- Unc13a (unc-13 homolog A)
- Cpeb2 (cytoplasmic polyadenylation element binding protein 2)
- Ndufs4 (NADH:ubiquinone oxidoreductase core subunit S4)
- Sepsecs (Sep (O-phosphoserine) tRNA:Sec (selenocysteine) tRNA synthase)
- Slc6a9 (solute carrier family 6 (neurotransmitter transporter, glycine), member 9)
- Pnck (pregnancy upregulated non-ubiquitously expressed CaM kinase)
- Phox2a (paired-like homeobox 2a)
- Hmox2 (heme oxygenase 2)
- Asap1 (ArfGAP with SH3 domain, ankyrin repeat and PH domain1)
- Mir34a (microRNA 34a)
- Nudt19 (nudix hydrolase 19)
- Scube3 (signal peptide, CUB domain, EGF-like 3)
- Sox11 (SRY (sex determining region Y)-box 11)
- Atoh1 (atonal bHLH transcription factor 1)
- Kcnj3 (potassium inwardly-rectifying channel, subfamily J, member 3)
- Arap1 (ArfGAP with RhoGAP domain, ankyrin repeat and PH domain 1)
- Zscan10 (zinc finger and SCAN domain containing 10)
- Sgca (sarcoglycan, alpha (dystrophin-associated glycoprotein))
- Ighmbp2 (immunoglobulin mu DNA binding protein 2)
- Dhcr7 (7-dehydrocholesterol reductase)
- Bdnf (brain derived neurotrophic factor)
- Dscam (DS cell adhesion molecule)
- Nrxn1 (neurexin I)
- Tph2 (tryptophan hydroxylase 2)
